Gi/o-coupled serotonin receptor activity
Homo sapiens, Gene Ontology annotations

Combining with serotonin and transmitting the signal across the membrane by activation of the Gi/o subunit of an associated cytoplasmic heterotrimeric G protein complex. The Gi/o subunit subsequently inhibits adenylate cyclase and results in a decrease in cyclic AMP (cAMP) levels.

Identifier: GO:0001586
Synonyms: 5-HT1 receptor activity; serotonin receptor activity, coupled via Gi/o
Parent terms: is a G protein-coupled serotonin receptor activity
Aspect: molecular function
Evidence codes: IDA direct assay; IEA electronic annotation; IMP mutant phenotype

Genes annotated directly (6):
- HTR1A (5-hydroxytryptamine receptor 1A): enables, IDA PMID:33762731; IDA PMID:37935376; IDA PMID:37935377; IEA
- HTR1B (5-hydroxytryptamine receptor 1B): enables, IDA PMID:1348246; IMP (part of adenylate cyclase-inhibiting serotonin receptor signaling pathway; has input GNAO1; directly positively regulates G protein activity) PMID:29925951; IEA
- HTR1D (5-hydroxytryptamine receptor 1D): enables, IDA PMID:33762731; IEA
- HTR1E (5-hydroxytryptamine receptor 1E): enables, IDA PMID:33762731; IEA
- HTR1F (5-hydroxytryptamine receptor 1F): enables, IDA PMID:34239069; IEA
- HTR5A (5-hydroxytryptamine receptor 5A): enables, IDA PMID:35610220; IDA PMID:35835867; IDA PMID:9865521; IEA
